NBPF22P (Homo sapiens): relations recorded in curated interaction databases

NBPF22P interacts with AQP1 (BioGRID) [PMID 25416956]; ENKD1 (BioGRID) [PMID 25416956]; LMO3 (BioGRID) [PMID 25416956]; PARVG (BioGRID) [PMID 21516116]; RGP1 (BioGRID) [PMID 25416956]; SMARCE1 (BioGRID) [PMID 25416956].